Organism: Xenopus laevis
Source: Gene Ontology annotations
Aspect: molecular function
Evidence codes: IEA electronic annotation

Genes annotated directly (1):
- gart.L (phosphoribosylglycinamide formyltransferase, phosphoribosylglycinamide synthetase, phosphoribosylaminoimidazole synthetase L homeolog): enables, IEA

GO term: phosphoribosylamine-glycine ligase activity
Catalysis of the reaction: 5-phospho-D-ribosylamine + ATP + glycine = N(1)-(5-phospho-D-ribosyl)glycinamide + ADP + 2 H+ + phosphate.
Identifier: GO:0004637
Parent terms: is a ligase activity, forming carbon-nitrogen bonds
